Dynein heavy chain, domain-1
Homo sapiens, Enrichr library InterPro Domains 2019

Set type: genes whose proteins contain a domain or belong to a family
Resource: https://www.ebi.ac.uk/interpro/

Genes (9):
- DNAH17 (dynein axonemal heavy chain 17)
- DNAH2 (dynein axonemal heavy chain 2)
- DNAH8 (dynein axonemal heavy chain 8)
- DNAH11 (dynein axonemal heavy chain 11)
- DNAH9 (dynein axonemal heavy chain 9)
- DYNC2H1 (dynein cytoplasmic 2 heavy chain 1)
- DYNC1H1 (dynein cytoplasmic 1 heavy chain 1)
- DNAH10 (dynein axonemal heavy chain 10)
- DNAH5 (dynein axonemal heavy chain 5)
